Organism: Gallus gallus
Source: Gene Ontology annotations
Aspect: biological process
Evidence codes: IEA electronic annotation

Genes annotated directly (2):
- FIRRM (FIGNL1 interacting regulator of recombination and mitosis): involved in, IEA
- FIGNL1 (fidgetin like 1): involved in, IEA

GO term: DNA recombinase disassembly
The disaggregation of a DNA recombinase complex into its constituent strand exchange proteins (recombinases).
Identifier: GO:1990986
Parent terms: is a protein-DNA complex disassembly
